# STAT3 (part 1 of 4)

Organism: Homo sapiens
Source: Harmonizome dataset ENCODE Transcription Factor Targets
Set type: transcription factor
Association: target gene-transcription factor associations by binding of transcription factor near transcription start site of gene
Measurement: transcription factor DNA-binding by ChIP-seq

signal transducer and activator of transcription 3 (acute-phase response factor). The protein encoded by this gene is a member of the STAT protein family. In response to cytokines and growth factors, STAT family members are phosphorylated by the receptor associated kinases, and then form homo- or heterodimers that translocate to the cell nucleus where they act as transcription activators. This protein is activated through phosphorylation in response to various cytokines and growth factors including IFNs, EGF, IL5, IL6, HGF, LIF and BMP2. This protein mediates the expression of a variety of genes in response to cell stimuli, and thus plays a key role in many cellular processes such as cell growth and apoptosis. The small GTPase Rac1 has been shown to bind and regulate the activity of this protein. PIAS3 protein is a specific inhibitor of this protein. Three alternatively spliced transcript variants encoding distinct isoforms have been described. [provided by RefSeq, Jul 2008] (NCBI Entrez Gene Database, 6774)

Genes (10903):
HSPG2, AICDA, IFI27, PABIR1, CA10, CYLD, MIR30C1, ERAL1, LOC645752, DNAH7, MAGEB2, LIMK2, PEX16, OR13C4, SETDB1, IMPA2, HMGB1, SLC7A11, DCAF17, BTG2, RAB11B, DNER, SIK2, ERBIN, AKAP9,
COL4A6, GARRE1, IL15, B3GNT5, GALNT15, MAL2, FAM86EP, MPND, CLDN24, PCCA, NAPA, AP5S1, IFI30, SLC9A4, REV3L, FUT3, MRPL40, FMR1-AS1, GPRIN1, MMADHC, MATCAP2, ARID3B, DCK, BST2, MLLT1,
ALKBH6, PCARE, ISCA1, RMI1, VPS35L, PMS2P3, CYP2R1, CAMLG, ADGRG3, COMMD8, AMFR, MIA-RAB4B, RYK, CREB1, ECSCR, PRMT6, APTX, MBD2, GSTK1, DRAXIN, KLF13, GUF1, RREB1, CDK4, KIF2A,
NR5A2, NMRAL1, MIR4658, PLRG1, SEPTIN7P2, LOC100268168, BIRC2, LINC00052, OR6Q1, CCDC117, LOC100130451, CPSF7, SCMH1, SERPINB4, NCAPD2, MBTD1, MYO10, GREM2, LOC100133315, MIR3146, GCN1, NAP1L1, ENO4, AFTPH, LGR6,
OBSL1, TRAPPC14, GINM1, LRRC58, XTBD1, MIR4764, RTRAF, LRP2, PCSK5, EIF2S3, ERCC8, RIN3, OR5AN1, PLD4, PKP3, AOC2, GLYAT, SLC25A19, HDHD5-AS1, MYOM1, BLTP2, RNF32, NQO1, POM121L2, H2AJ,
DENND1B, CDC20B, SDSL, CERS4, FLYWCH1, H1-1, MCC, KDM4A, ANO10, CATSPERB, HSPA9, NTS, RFXANK, FAM216A, MAST2, C7orf25, LOC100505658, P3H1, EAF2, BBIP1, DCLRE1A, NDC80, CDK5RAP3, ELANE, NCSTN,
RBM33, ENTPD3, RGS22, PRPF31, SLC7A14, H2AC20, NIFK, LRRC27, PEX39, BCAR3, GMPR, LOC286238, HDDC3, B4GALT6, BTG3, ACER2, PTPN23, PPTC7, FIS1, NCOA4, AARS2, MCU, AP1G2, FAM194C, AOPEP,
ASTE1, SLC25A38, CYP4X1, FUCA2, FBXO24, RNF113B, CELF4, RAB3A, MYBPC1, MPZL1, GRB10, HDAC2, RUVBL1, CNN3, ELP5, CHD3, SEPTIN6, CARD17P, HACD2, FLJ37201, CRTAP, PSMD8, SEC23B, PPCS, SAA1,
NAV1, EPHA4, GPRASP3, RBM11, RAPGEFL1, PKNOX1, SELENOW, SCARNA2, MED17, LOC440434, IL40, CENPI, SIVA1, MARS2, ROM1, PRR15L, AFG1L, CDKN2C, MIR29A, PHLDA2, TIMM29, LOC100289650, RBM8A, HSPB1, SAMSN1,
GABPB2, NDOR1, HNRNPA1, HAT1, OPRM1, FBN2, FAM218A, GAPDH, FAM234B, OOSP2, KHDRBS2, FATE1, PRXL2C, H3C1, MAU2, CD63, GSTO1, LOC100128164, ADRA1A, COPRS, COTL1, EXOC3L1, RNFT1, COPS5, MIR4791,
CHAC2, DCAF6, RCOR1, IL13RA1, COPS7B, CYB561D1, LUZP2, OR14A16, INTS9, SLC25A3, RFESD, KCND2, DHRS4-AS1, LRRC56, MKI67, DRC9, DHRS7B, CENPS, GTPBP2, PNRC2, MIR23B, ATG7, RALGDS, PCDHA10, EFEMP1,
SHMT1, KRT10, MIR548F4, HIC1, RIOX2, RERGL, COX6C, MIAT, PWP2, OR4S1, GOLGA2, MTHFD1, MEGF11, RASL12, RB1CC1, PUS7L, SNHG29, PPFIA1, ACTRT1, B3GNT6, MOCS2, INSR, EED, ICE1, INO80C,
RTL8A, RIOX1, ANKS1B, HMGCS2, PDRG1, KLHDC2, EIF3D, LOC653160, C8orf58, WASHC3, FAM204A, CYSTM1, SLC35A2, MIR7-1, LCE2D, NOP10, RAB33A, NDUFAF7, VIRMA, MECP2, RPIA, MAS1, CCDC142, MAP7D3, CXCL1,
RWDD2B, AP3D1, LINC00486, AHCY, CDHR2, CBR4, FAIM, IRF2BP2, SIX5, KCTD6, SFXN5, PUSL1, DLEU7, MAPK6, PLAT, MIR190A, COPB1, PALB2, NCF2, MIR769, CD40LG, ITGA5, PGRMC2, FRK, KDM5A,
PFDN5, MLKL, LOC283914, COX5A, SECTM1, KPNA7, CASP3, KCNJ18, PIGV, AHNAK, MYCBP2, HES1, CSPP1, CHAC1, RHPN1-AS1, AK8, CAND1, H3-3B, MARVELD2, GOPC, BEND6, DEDD, AIFM2, RGS16, CCSER2,
LSM7, MYOZ2, POP5, GCH1, PDZRN4, DNAJC5, KATNIP, LOC441455, LRRC23, POLR1A, COMMD1, MIR4530, RRP36, NAALADL1, OPRPN, CCR9, LGI4, OR8H2, MIR4693, TMEM94, FRAT2, MGMT, LINC00301, PPP1R35, MIR4774,
SLC8B1, CRYBG1, MIR3941, EMC10, CAMK2D, AMDHD2, DDX59, DDX19B, NMT1, NAPSA, GABPB1, PLXDC1, PTER, TMEM266, OXNAD1, MDH1, ADAT1, MTMR9, PSMD14, BRMS1L, DOT1L, PBX4, MIR4520-1, CIMAP2, OR5A2,
HSD17B2, JMJD7, CEACAM18, OR51B6, KIF16B, ANGPTL6, CEMP1, PDCD11, SHBG, FERRY3, MIR4503, PRDM11, LOC100286922, PAQR3, NUFIP1, PHLDB3, MIR1182, MIR378D2, GRK2, MRPL12, PPP1R37, GCK, DPT, SLC35A4, MANEA,
PRKCE, AMMECR1, ERLIN1, ATG16L1, EXOC2, DEFB133, METTL2A, CCDC9B, FIBP, DUSP16, PRDX5, CRLF2, MANF, LIPA, NUP85, MIR3153, BCCIP, FCAR, NMNAT1, DPY19L1, GCSAML, ELAVL4, ACOX3, DAPP1, SLC26A2,
ILF3, COLGALT1, HNRNPH3, AGPAT1, NAA20, SACK1G, MIR137, LOC100132352, APOBEC3C, LMBR1L, DDX17, MIR103A1, KCNQ1, LAPTM5, NCOA6, CTSZ, MSANTD3, JUP, CFAP68, MYOM3, CELF6, GCLC, GID4, CEP131, ARHGAP31,
CASP9, KRTAP10-9, MCEE, FBXO33, LIMS1, NT5DC1, SI, CD247, MIR2392, LOC642846, ERRFI1, MORF4L2, MXD4, DOHH, RPS9, DACT3, NDUFB7, ADD2, ACYP2, RFC3, GALNT10, CAPZA2, P4HA2, CENPT, CCL28,
NYAP2, DNAJB2, JTB, S1PR2, RBL1, C10orf90, LOC100506207, COMMD4, ITGAV, FGG, MAP3K5, EFHD1, LINC01550, CS, NUDT2, EMP3, ACSF3, KLRB1, CCDC18, IFT80, FGF12, LRRC34, PSTPIP2, GFPT2, CLEC2B,
H2BC18, IL31, MIR4766, AP3B2, RADX, S100A1, RAB11FIP5, DOCK5, ABHD11, PCDHGA12, ASNSD1, KIAA1549, MIS18A, MIR4432, CHRNB1, GPLD1, PRKACA, HMGA2, GCAT, SBF2, HYAL4, FBXO30, MYO1G, MIR365A, EIF5,
SEC63, RALGAPB, SLC4A2, ACVR1B, PSMA3, CMTM2, CA13, CENATAC, LOC100287632, CAGE1, PIK3C3, HCN2, RSPH4A, LTV1, PTPRF, SLC28A3, SLC14A1, MIR191, NCOA5, GMIP, PLXNB1, MRPL1, IFTAP, MIR4784, DRC3,
PANK4, LAMTOR3, NRAS, CRY1, GCSAM, MIR1296, SASH3, SNU13, KRT82, CTTNBP2NL, CEPT1, FARP2, NOP56, CFL1, TSLIG3A, CAPN10, HAUS7, PTPN2, DECR2, GNB2, PDGFB, SESN3, PNP, PYGB, JUND,
FOXP4, RELA, ARRDC1-AS1, DIAPH1, HEMK2, CALCB, NWD1, CCDC97, PRRC2C, NARS2, MIR4712, KCNE1, RPL13AP17, KANK4, GPR183, EDN1, MPZL2, IPO11, GMEB2, GLRX, KIFC2, CIMIP2B, NUP153, ETHE1, NSMCE1,
CDIN1, IL6, ARPC1B, MIR548A1, SLC43A2, MRPS26, SEC14L1, KCNK5, ME1, FARS2, NFKBIA, DDX56, NELFB, ECD, EXO1, DMGDH, HADHB, PSMB7, PIWIL4, C17orf58, RAET1K, DEPDC1B, DCLRE1C, RNF122, LCE2A,
PRH1-PRR4, LOC100505716, HNRNPC, ORAI1, IGFBP6, DNAJC14, CEP95, MIR200C, ME2, OR5B17, MSANTD4, KCNS1, ATG4C, NAGK, ACLY, FAM174B, SKINT1L, MIR128-2, COMMD9, CEP120, SFRP1, PLSCR5, SF3B5, EPHB1, IARS1,
IDH2, BCL3, MIR635, S1PR3, CHCHD10, MGAT5, OR4M1, LINC01600, ESRP1, MIR1305, SLC25A22, MIR1181, RNF111, MIR935, LOC100506497, DCTN3, KRT34, DYRK1B, KDM6B, AGL, HEXD, MZB1, EPB41L4A-AS1, LOC100506023, P2RY6,
HYPK, ABCG4, MIR4257, MAPK9, INO80B-WBP1, FABP3, ATP13A1, RTP4, PAXBP1, IVNS1ABP, GSPT1, NXT1, LECT2, EOLA2, MICU2, KRTAP5-1, PCID2, EPB41L4A, DNAJC27-AS1, FAF1, CAMSAP2, ARPC5, FRMD5, ACAD8, LOC100272217,
CWC15, KNSTRN, SERINC2, PSTPIP1, AKIP1, NDUFB6, ACSBG1, MIR3178, EML3, MIR3121, DNAJC10, IL4R, RSPO1, CD79A, ACAT2, PPP3CA-DT, IRX3, ABHD14A-ACY1, CUTA, OR2B11, FECH, MIR612, NUP188, LARS2, OR2L13,
KBTBD3, HELZ, MIR660, MCFD2, FNIP2, PURA, GPD2, DCAF4, SBSN, LINC02914, ARHGAP27, IL2RG, RFK, MIR548H4, ITGA4, HEATR3, KRT6B, LOC100499194, RNF6, CST3, ALX1, ATL2, CDC42SE1, MAST3, GHRL,
PTPRK, B3GALT4, IL23A, MIR548F1, GBA1, POFUT3, HOXC10, IKZF3, LINC00473, OR5AU1, LCE1F, MIR1914, MIR4483, MIR668, SLC25A10, NPC1, NHSL1, RNF146, PPAN, FFAR2, NPRL2, CHD1L, RNF43, MIR340, BLOC1S5-TXNDC5,
EDF1, DPP9, LOC100130093, LNPK, DSCAML1, DCUN1D3, EYA3, MIR4435-2, LOC100288069, MIR374C, METTL21A, COPE, TESMIN, PDLIM1, NUAK2, MAFA, ARHGDIA, ACTMAP, OAZ2, PAK5, ADAT3, PLCD1, MROH6, FAM110C, MIR4648,
ARK2C, LHX1, DYDC2, GEN1, MIF, FBXO36, HENMT1, CMPK1, PRKN, GUK1, MRPL41, SARS1, GJB3, AKAP17A, SGPP2, DHX8, PRSS12, PGM5P2, RNF170, LRCH4, CCNT2, AFG3L2, KLF3, NKX3-2, MARK1,
LDHAL6A, SLC35B2, P4HB, MCOLN2, SCARNA13, SLC5A7, NOL9, SETD7, LOC286190, KANK3, ACAP3, MIR659, ANKRD2, GLIPR1L2, CD9, ANKRD12, GPATCH2L, CTLA4, SIL1, ARL6IP6, PPP1R14B, KLHL33, DNAH10, CLDN12, RPA3,
DCAF10, DRAP1, GLCCI1, OR4C11, AARS1, EGFEM1P, GPR141, MIR4652, MROH2B, DPH2, EBPL, LCP2, CKLF, NUP43, PPP1R36, GRIPAP1, NFYB, MTIF3, RPP30, CFAP298, FOXRED2, NUMBL, C3orf18, CYBRD1, DUSP3,
KAT8, SPATA31F1, DLG4, MED23, EYA4, ATP5F1D, CXCL14, PRCD, OR51G2, NOVA2, HIGD2B, MRPS7, LOC100505666, CD248, SLC37A2, COBLL1, DNM3OS, ABHD14A, FMO4, LRSAM1, SLC25A46, JUNB, H4C5, KRT8, RIBC2,
FSBP, CHMP5, LRRC52, BARX2, SEC24B, EIF4B, ACSL3, CTSA, DOC2GP, IKBIP, ARHGEF19, NEK5, HUWE1, NFU1, CYTIP, AP1AR, SLC39A11, GFM2, DHTKD1, SCAF11, HCAR2, LYPD6, RAB34, PCOTH, BTN2A2,
CCDC85C, ALKBH8, CASP1, ANO2, ACBD7, PTMS, FMO9P, ALDH4A1, MIR302C, CTDP1, CARM1, COASY, CRLF3, OR13D1, SC5D, COLCA1, SLC67A1, MEX3D, LGALSL, DDX52, PNPLA4, BCL2L11, RCBTB2, CD2BP2, MZT1,
PDE6D, AZI2, THAP12, PLPP5, FBXO21, F3, COL26A1, PTDSS2, SLC31A2, OLFM3, CD82, IFT88, HSPA4, C1orf50, SERTAD3, EIF2AK4, ORC1, CTBS, PEPD, EEF1AKMT3, MPP4, SIAH2, EEF2K, LSP1, CNOT6,
SLC25A17, PWP1, NONO, KRT40, PCDHGA10, C12orf60, FLJ40194, AEN, SLAMF8, SDF4, CRYBG2, PPP1R14C, ELK3, RNF151, ICAM5, SDR16C5, ICMT, GJB5, APLP2, MIEN1, SALL4, SHQ1, HNRNPM, BTRC, SDC3,
JRKL, PLEKHJ1, ANKRD13C, CASP5, NRIP1, SIRT6, ADPRS, NPHP1, GNPDA1, CDK11B, PTPN1, CXCL11, RNF113A, ABHD12, CALR3, PNLDC1, ARF1, POLDIP3, HNRNPH2, CERS6, LOC646999, LOC284080, MED25, DEFB1, HCAR3,
P2RX5, ATAD1, ARHGAP9, DLL4, BCAT1, MEGF9, VPS26C, CHAF1B, ELP6, LGALS8-AS1, AMT, MIR449A, LOC100289511, MIR146A, PFDN2, RFC1, MIR26A2, ABI3BP, OR6C3, EXOSC1, LGALS8, MIR554, CHCHD4, RTN4RL2, AHR,
ACKR3, NDUFA3, HBQ1, ANXA3, SLC37A4, ABHD13, FNDC8, POGK, MIR2110, HMGCL, CHP1, DYNLT3, BMF, MIR3646, MAN2C1, NT5E, NUDT8, GCSH, FLII, ANKRD55, H4C9, DSCC1, LOC155060, NNMT, DPH3,
C9orf152, MTIF2, SAT1, ANO4, MYO16, CLCN3, SLC37A3, CTIF, COL21A1, NLRC5, H2AC15, DKC1, ELP2, TASOR2, RBL2, SLC6A14, MRTO4, FBXO17, MGLL, BCAS4, AGPAT5, MAPKAPK5, PPY, LOC100505782, HRCT1,
RRP9, LOC100131655, PCDHGB7, OR52N5, MRPL45, MSLNL, ANKRD42, GBP7, PPA1, RORC, SLC44A5, GHRLOS, CCDC73, EBAG9, PLEKHS1, EBNA1BP2, FBXO4, BTN3A2, IRF7, RAD1, KHK, HCST, EME1, MRPL34, PLEKHA2,
MXRA7, SEPTIN2, FETUB, ABHD17B, SHH, EIF4G1, LDHA, NAT8, PNN, LOC374443, PBDC1, LOC401463, GAS2L1, KANK2, PDXDC1, AP3S2, FBLN2, SCAMP5, EFHC1, IK, HDAC11, ECM2, SGTB, RITA1, MPG,
ADAMTS17, RGS20, PTGR2, FBXL9P, GPATCH8, ISOC1, SLC35E2B, ETFB, CALCOCO1, GALNT3, MIRLET7F1, IWS1, KRT36, HSPA13, OR2F1, DKK1, RBM12B, NUDT5, SDCBP, EIF2B3, CHMP4B, SFXN4, DCTN2, APPL1, RNF216,
ADGRG6, KMO, H1-4, AK7, CRYM, JOSD1, FCRL5, BBS10, MGC12916, MIR4733, NDFIP1, LTBR, GIGYF2, ETV5, ITPA, AKR1C3, CATSPERT, BUD13, NOTCH2NLA, CITED2, CRABP2, NFKB2, CCDC83, CCT7, ADRB2,
PCF11, DIAPH3, FNIP1, MIR374B, SGF29, MIR4738, PIGG, KLRC1, CCDC163, LOC100500773, SLC22A23, DNAJB14, MAP9, ABHD2, KRT78, ME3, ZFTA, CCND1, LPIN3, LAMTOR1, PSMG3, SDHAF3, MIR485, SLC41A2, MIR367,
BEX4, CCNI, NMD3, MRPL46, MYO1D, MIIP, MIR3199-2, CNEP1R1, FBXW2, LYSMD3, C6orf118, MIR4647, MIR4453HG, MIR4760, SEMA4B, LOC729506, SLC3A2, NICN1, PROCR, APBB1IP, RAD21-AS1, AXIN2, GNRH1, MEIOB, FAT1,
ALDH3B1, ADAM7, ELMO3, CLEC9A, FANCF, ATXN2L, SERPINB2, SIDT2, CHURC1-FNTB, MGA, POLE4, EIF2AK3, HOXA6, RCAN2, P3H3, ARHGEF39, ERO1B, RSPRY1, DDX51, FBXL3, RBM23, LOC728730, ATXN7L2, LYAR, AKAP1,
MTX3, SKA3, HOXC6, ACAA2, SCYL3, DEDD2, RIOK3, MISP, P2RY2, ANKRD10, LARS1, B4GALT3, SLC40A1, OR5H15, FTL, H4C4, PSD3, CYBC1, GAD1, LTBP3, DCP2, CFAP107, RNF103, PPP1R16B, QDPR,
ADAM21, KIAA1143, CNRIP1, DLX6-AS1, MYORG, MYO3B, CYP4V2, PAFAH2, MRPL48, BTN3A1, PCDH9, PEX12, RMDN1, GPR83, GTF2F2, KCNA10, CAPS, PPIA, MMACHC, PPL, PDCD1, HOMER1, RND1, PRNP, SETBP1,
RHOB, LOC100506085, GAN, MTHFR, LINC00652, ABCA10, ERCC1, ASCC1, INTS6L, DYDC1, PIEZO1, MAOB, PHF5A, IL22RA1, ERVMER34-1, DDX50, IL10RA, CLPSL1, LRRC61, CD200, LOC100128682, C22orf39, PUS3, PRPF3, LUC7L,
ARMC10, MIPOL1, SCRN2, SLC18B1, POLG, IFT172, MIR3128, PTPN13, MMGT1, DHRS11, RUNX3, DNAAF1, PBX3, BRWD1, CHSY1, MTCH2, AMOTL1, RPL6, FRG1, H3C8, ATP6V1C2, EAPP, PFN1, MIR3663, G6PC3,
PEG10, NSRP1, HLCS, MUCL1, RBM4, NCAPG, CYP24A1, OC90, SFT2D1, NFS1, CTDNEP1, BCRP2, HCCAT5, LMOD3, H2AC13, ENO3, NFAM1, NAA40, CTDSP1, OGFRL1, MRPL15, LINC01465, LOC100132891, POLR2I, KCTD7,
BLOC1S4, FBXO31, LATS1, DDX25, CRYBA1, CDH2, AIMP1, SFTPA2, MRPL49, KXD1, LOC730101, MTMR3, SCAF1, MIR4273, COG5, DEMA1, HCRTR2, LUZP1, MLLT3, MIR4779, MKRN2, MIR1229, CIMAP1B, PATE2, DGKA,
PLD1, MIR4643, SLC25A36, RNF213, RHOD, RNASEK-C17orf49, ACP6, INTS8, MTO1, MTMR6, ROS1, OTUD1, LRBA, MMS19, IQCK, PKN2, ADGRE2, RASGRP4, ABCB10, FAM225B, FEN1, H2AC14, TAFA3, KCTD2, SCLY,
SLC25A23, MAP3K10, FLJ42351, AMER1, DCTN6, LOC100652770, RAB32, MIR3122, DECR1, IRF6, BRCC3, RAB38, GJB2, ATPAF1, KYNU, ABCB8, NCAM2, PCNA, LPIN1, SLC2A5, ARL14EP, KAT2B, LOC285847, CSK, CDK14,
FUT1, MRPL19, MROH8, KLHL7, MLIP, ADIPOQ, LONP1, SERPINE3, ARID5B, CMC4, LZTR1, IGFN1, MIR4636, CAT, C1GALT1C1, ERV3-1, PAFAH1B1, FBXO11, PGR, METTL8, CLOCK, CAPRIN1, EIF1, IBTK, EIF3I,
RPS14, NBR2, RTCA, DELEC1, CARD8-AS1, ARF4, RPL15, LINC02902, MIR4707, BMPR1B, MIR4435-1, PRDM5, KLRF2, QSOX2, LINC03040, MT1F, MIR2113, ACTN4, LINC01547, OR1G1, CCAR2, FAN1, MIR129-1, ANGPTL2, ATP5MF,
EXT1, PPIE, MCM6, RSBN1, MAT2B, C21orf91, EXOC7, NADK2, LOC644189, MIR18B, LARP6, CCNF, EFL1, CYB5D2, PRICKLE2, RBMX, CYB5R1, LHX2, C3orf49, KRCC1, GLRA2, EMC9, MTMR2, MIR1289-2, ATP5ME,
RMRP, KCNH4, NME7, NFE2L2, OSBPL1A, MYL6, LOC286437, OR6K6, EXTL2, ANXA6, ATP2A2, PRKDC, DDB1, MAD2L2, MIR17HG, HOTAIR, FAM185A, MIR450A2, EP400, SARS2, PRIM2, PGBD5, MIR215, KCND1, SEC22C,
RAET1L, KAZALD1, RNF26, FARP1, PFKFB2, SLC15A1, ASB3, LRP8, ROR1, SACS, FLOT2, RANBP3, ISG20L2, NIPSNAP1, ABCA4, S100A13, MIR548N, PANK2, ETF1, DDX24, SFMBT1, ABO, MOAP1, ANKRD34A, IGFBP1,
EIF5A2, MIR3654, FGD4, C3orf62, MIR4795, RIBC1, EPS8L3, MOB4, CLDN7, EZH1, MIR875, SLC11A2, GDF9, MCM10, HERC6, MIR500A, PAK4, NCAPD3, AMD1, H4C3, CINP, GPHN, GPR65, COQ8B, CERS5,
IGF2, ARL14, PRKD1, POLR2D, DNAAF6, DIMT1, SIN3B, PTGS1, MIR4256, RBPJ, MACROH2A1, RDH14, P2RY11, RPL35, ADH6, LOC728743, ITGB1BP1, CIMIP5, SLC23A1, PRSS3, KLHL25, LRRN1, DHX35, CHEK2P2, PHETA1,
NEXN, FANK1, MIEF2, SERINC4, ABCB6, PLA2G4C, RRM1, NKAPL, CTBP1-DT, GMEB1, MRPS28, DNAJC27, CLCC1, NIPA2, CDCA7, ANKFN1, CLSTN1, CXADR, SLC16A13, ACAT1, DHODH, SCARNA7, IRS2, OAT, SGSH,
SLC25A31, GAS1, SLC10A6, SBDSP1, AIP, KRTAP19-8, SHROOM2, PITX1, AVIL, FANCM, OR52M1, CDC123, NFKBID, ICE2, FN3KRP, SEMA7A, CNTROB, ANP32B, RPL12, GNB1, SAV1, MIR27A, APRT, LRIT1, AFAP1-AS1,
ALG1, GRK6, AKR1C6P, PNO1, EEF1B2, RIC8B, ING2, SERF2, SKI, CALM2, EPHA2, FAM89A, AFAP1, PECAM1, PHAX, CLEC14A, NSUN5, C2orf15, RGS17, ITGA7, ETS2, RND3, FBXO34, DAAM1, AUP1,
NDUFS6, H2AZ2, METTL18, PSPC1, RBM12, PRRT2, CA11, CCDC102A, CSNK1D, PLEKHA3, MIR3939, SLC47A1, LRRC8C, EPHB4, RARS2, PPP6R3, FAM53A, MMP3, MIR564, NDUFAF5, RBX1, ANKRD54, NARS1, LYPD6B, GNA13,
RFXAP, RNASE4, SESN1, CFAP46, OLFML2B, CASP7, IL26, CHST14, KIAA1958, SEPTIN8, SLC12A4, PTGR1, MED16, CBR3, CDC26, BEST4, EIF2S1, ARCN1, KLRC3, OR14I1, CDC7, PKD2L2, ILK, GOLGB1, GPR108,
LBR, LOC100630918, POGLUT2, ODAD1, RBCK1, RAB4A, GUCY1A1, BDNF-AS, MAPK3, MIR3613, SDS, ATP7B, DRD2, SLC25A40, FLNA, PPP1R12A, COL9A3, AMIGO1, BET1L, RAB3D, RFX3, ERO1A, CRAT, RAB5A, KDF1,
ANKHD1-EIF4EBP3, SERTM2, RASGEF1B, S1PR5, ASPHD2, LIPH, BMP4, IRAK3, AVPI1, MIR1912, MRPS30, LRRC57, CELF2, PCGEM1, PCDHB14, HELLS, PPARGC1A, GOLT1B, CORO2A, SELENOI, CCNB1IP1, GPR150, LOC100630923, RNF115, MIR4434,
HYCC2, KRTAP4-8, PEX3, CARD6, NT5C3B, RP1L1, HINT1, LMNA, ABI1, CHORDC1, CD320, ECE2, HMGA1, FZD5, MELTF-AS1, ABCF3, KICS2, CASP14, DNAJC30, CELA3B, S100P, CCDC186, FLJ13224, PPAN-P2RY11, JADE3,
EVC, RPL7A, ABHD17C, CEBPE, EMP2, DPYSL5, NUBPL, RPS23, CDKN2AIP, SH3BGR, CYP27B1, BCDIN3D, GIMAP1-GIMAP5, MIR4471, AP2S1, RAD23A, GZMK, COL12A1, CTPS2, GPI, DCLRE1B, CES5A, GPX4, FBXL18, RLIG1,
MIR135B, CLTB, H2AC6, CNOT7, RPRD1A, CENPP, IQSEC3, NPEPL1, C15orf62, SLC25A39, DNM2, GNRHR2, FABP4, IRAG1-AS1, KSR1, NIPAL3, P4HA1, KPNB1, CHIC1, ATG2A, MIR218-1, H2AC1, DNAJB1, C18ORF21, CTSB,
SLEAR, CD300E, JKAMP, H2AC7, DHDDS, MT2A, SDAD1, OIP5-AS1, KPNA3, E2F3, AKAP11, MIR16-2, FKBP2, ADCY9, KLHL40, RPL19, MEX3B, MIR615, HMCN1, EEFSEC, C14orf119, LSG1, HSD17B14, PFAS, LRATD1,
ARHGEF5, SLC44A2, SAMD13, LYSMD1, MEPE, SDE2, PRDX1, LRR1, C12orf75, MIR601, PPP1R12B, ELN, DPY19L3, CREM, MOB1B, GNPNAT1, PTPRN, POGLUT3, HEATR5B, CEP162, H2AC19, SF3B3, ACTR3B, MAPK11, LAMP2,
NRG4, CBX3P2, NAMPT, HECTD2, AEBP1, MRPS6, KDM1A, RUBCN, RAB2A, H3C7, EIF5B, NFYC, DDR2, SCN3A, ADPRM, FSAF1, ILRUN, GPR84, DNAJC5B, SCAMP1, LINC02903, LNX2, AJUBA, KIN, BICRAL,
ATP5MGL, MIR4529, CPNE4, EFNA4, MIR548D2, RIMKLB, NRK, NSUN3, DNAH5, ADAM28, IL10RB, MBNL2, MDN1, GPER1, LINC00696, NPVF, SLC67A1-AS, LIN7A, ERC2-IT1, EIF2B2, DNAJC21, PDE4B, MKRN1, FAM186A, PRPF38A,
PDZD7, NISCH, GALNT12, NOL4, IKZF2, MTOR, PLIN1, ASB14, MIR4472-2, KLHL42, BCOR, IDI2-AS1, CNN2, COQ9, HEPACAM2, DET1, LOC646626, BICD1, IPO4, HSD17B4, ABCD3, DANCR, CLLU1, GBA1LP, ATP11C,
PTPRCAP, DNTTIP1, ADAMTS9, DUSP19, PDLIM4, FNBP1, GPX8, CILP, C11orf71, CLPP, KLF7, KLF8, DDX11, LINC00174, PICALM, RNF145, SLC26A7, MCM2, RFPL4B, DNAJA1, CDKL3, LOC344967, RFC5, MIR3605, NUP107,
POLM, AGGF1, RASGRP1, AP2M1, MIR1307, FAAP24, MYH7B, RAB7A, GGPS1, PLXNC1, PTTG2, HMGCS1, RANBP6, PGLS, SLC23A3, IL6R, NDUFB1, GID8, SPMIP3, MIR4742, CDC23, QRFPR, SHISA7, LPXN, BRS3,
MEOX1, CEBPD, RAD18, CBARP, CARS2, NAPG, METTL23, PDLIM2, PRKD2, PLA2G2E, MIR4680, AQP3, CSKMT, MED19, ARL4D, RPS26, PLAU, FLVCR1, MIR3182, MTRF1, BBC3, PPM1N, POLDIP2, MIR421, CPSF3,
MIR4470, CPLANE1, CARS1, DNAJB9, MRPL51, ARHGEF3, ATG14, DBIL5P, KRT24, CCDC71L, SLC35B1, S100A10, HACD1, CYTH2, MIR3935, DAPK2, AGO3, MIER2, FEM1C, RPS15AP10, EZH2, PCDH18, BTBD19, LOC643542, SHC1,
MRPS35, CHMP3, EPB41, MINDY2, CBY3, NCOR1, ISG15, CCDC85B, NOP16, CLIP4, LMBRD2, GPR20, HGFAC, IREB2, CHMP6, AASS, LMLN, PAGE1, MSH2, DIRC3, INCENP, GPR161, RELT, LINC00308, CBX5,
MIR450B, HIVEP1, PIK3AP1, RPS6KA4, C18orf32, BLK, ERF, ADIRF, INTS4, LEMD2, STUM, POLR2G, ACVR1C, CAMKK2, MSH6, BICDL3P, KLHL31, CCDC3, PHGDH, OCIAD2, OR4D5, LOC100132735, HPF1, MED12, RAB41,
AAAS, KHDC1, DNAJC24, TMEM273, CSAD, POLD3, JADE2, GTF2I, GSDME, SELENOM, NKIRAS2, EIF1AX, RPGR, AP5Z1, SLC12A9, PTN, LOC440700, MIR2053, COPS7A, APC2, GET3, CRYL1, S100A6, COX6B2, EEF1D,
HSPB2-C11orf52, C2CD4B, IFIT1, H2BC10, HEBP2, DGKI, LOC286367, CSF3, DCAF8, LARP7, RAD51B, FBXO46, SLC2A1, MEGF8, RNGTT, PIGC, DPM1, RBBP6, CPED1, ELOVL3, SERINC1, SHMT2, ATP6V0A2, GSE1, MRPL45P2,
LCP1, PPID, EIF4EBP3, LMX1B, EEF1AKMT2, RNF224, GALK1, PDE11A, AP3S1, AGTPBP1, HERPUD2, DNAJB11, CYP1B1, CAPN1, LCMT2, SLC18A1, RIPK3, LOC100289361, H2AC8, DHX37, MPRIP, DNAL4, SELENBP1, NDUFS5, MED9,
ISOC2, CFAP57, ITPK1, LOC283335, PRDM1, FA2H, FPGT-TNNI3K, CD70, MRPS11, NSMAF, CEBPB, PPP3CB, RABL3, RNF169, PADI4, H4C7, MIR1298, CIMAP3, RALGPS2, MIR602, RTL8B, EID2, GNA12, RBKS, RPLP0,
IP6K1, RABGEF1, COX6A2, ORC5, LOC646862, PLEK2, GMPPB, ITSN2, H2AC18, CIDEB, RPL26L1, DHRS4, MIR423, CDC27, FAM47E-STBD1, MIR4698, CLCN4, SLC51B, PDS5B, SCRIB, GSK3B, KIAA0825, IFI6, PHF13, CARD19,
RDH12, PCBD2, CIDECP1, H4C13, ALKBH3, LOC646762, MIR31, SKP1, HPS3, IFT74, KANSL1L, CD14, PTK7, L3MBTL1, INTS13, CYB5R2, ATP6V0D1, ARID3A, EFCAB11, GTF2IRD1, RAB4B, PLS3, AGTRAP, KHDRBS1, PIF1,
CLHC1, CSNK1G1, ANXA10, CLEC5A, LOC100128239, BOD1, ARSB, HSD17B10, SF3B2, OXTR, HBP1, H2BC6, MED1, IKBKG, MKNK2, BTG1, FZD3, MUSK, LRIF1, MEIS2, MIR3936, PITPNC1, FSCB, ECSIT, LY6D,
EPC2, NOVA1, SF3B1, AHCYL2, SLC7A8, LRCH1, LINC02915, CCND3, LRRC14, POU6F1, EML1, IL11RA, DNLZ, HCFC1, PPP1R7, ATP6V0CP3, SAMD12-AS1, LUM, NECAB3, MIA2, LOC100132111, ADTRP, COX17, NDUFB8, RPL36AL,
OPA1, GTF3C2, MIR133A1, PCDHGB6, LOC100129518, BNIP2, SFSWAP, PMEPA1, MIR3684, RALY, RSPH3, DNAH6, HINT2, ATP5PO, E2F5, MAPK14, CYB561, C4orf36, DTWD1, C20orf202, GPALPP1, GPR157, DMKN, PSMG1, SLC25A11,
CYB5R4, LINC00518, NDUFB9, SLC2A12, LRP6, PAPOLG, METTL5, DXO, EFCAB6, PTCH1, PRKAR1A, IDNK, MIR339, DPH1, RASL11A, RPLP0P2, MIR942, EEA1, ICAM4, NQO2, SAXO6, SEZ6L2, C11orf42, CNKSR3, BCL2L13,
HAUS4, RPL41, PDZD8, MINDY4, PSMC3, ARL5A, MMD, METTL13, SELENOF, CYC1, CASP6, FABP7, CREBL2, PLAG1, NRCAM, FKBP7, NUDT6, LOC286059, MIS18BP1, HNRNPUL2-BSCL2, LOC285627, GART, DSG4, LOC100131564, ATP6V1H,
PRKAA1, CCDC190, EIF2S2, HOMER3, C2orf76, DRAM2, MYH9, FBXO45, OR10P1, LOC100128573, SHROOM1, CD74, SECISBP2, LOC643339, DUSP5, IMP3, EHD2, ODAM, MALL, DPY19L2P1, KLC4, RABAC1, HDHD3, LGR4, MIR4464,
MYG1, MIA3, DEFB118, NPHP3-ACAD11, EPGN, IDH3A, FAM225A, SBDS, SLC6A13, RAP1GAP, DYNLL1, PIM2, MIR3197, EMB, RAD51AP2, BTBD3, KNDC1, MACC1, MIR873, C10orf105, PHF23, SLC35B3, PTGER4, MTHFS, DPY30,
RAB40A, LOC652276, EHBP1L1, LOC100506746, DEPDC5, CTNNBL1, PSMA2, RUBCNL, MIR3653, REXO1, MSL2, ZC3H11D, LINC00028, EDEM3, RTN2, LOC729609, HMGB2, HMCES, ADM, LAMP1, NPDC1, AGFG2, NUCB2, H19, RTBDN,
FBXL19-AS1, PI3, MICAL3, PPFIBP1, EFR3A, PPME1, HSPA1L, TOP6BL, RPL13A, DLEU2L, CCDC66, ALOXE3, MTURN, FAF2, PPP6C, GSAP, MARVELD1, DRC2, FRMD8, FAS-AS1, CHRNB4, CCN2, FJX1, LALBA, FUZ,
CCDC51, STMP1, NFE2, CDKN1C, DVL2, FKBP1A-SDCBP2, ADAR, PLEKHA7, MTRNR2L5, DPY19L2P3, SEPT5-GP1BB, KCNMB2, RASSF6, ESF1, GSX2, PCDHGA2, MIR20A, SEMA3A, CFAP97, VMA22, PPM1G, LINC00852, RANBP9, SLC2A13, KYAT3,
COL4A5, DDX31, RUSC2, ARL8B, AAR2, MIR19B2, SAMTOR, GORAB, OST4, ANKRD53, ALG2, ADPRH, PSMD4, NDP, SIRT3, H2AC2P, NFKBIB, ERICH1, PICSAR, BEND3, CLDN16, RNASET2, FSIP1, NUP35, MMP27,
IL7, ADAM5, A4GALT, FKBPL, PIWIL2, MIR2116, PTPRQ, SLC35H1, LAMC2, CLN5, MAP3K7, MRPS24, SLX9, CLDN17, PPM1D, NUCB1, PAIP2, DDX11L2, CCNP, FBXO22, CD68, TENT5C, ATP5F1C, NAB1, SLC43A3,
FAAP20, MTDH, MIR130A, BCL2L12, C2CD4A, MIR362, MAP3K9, PRSS41, NDUFS2, DYNLL2, KLHL21, PRPF18, PTCD3, RHPN2, JMJD4, HTRA2, CXCL10, CLIC4, SF3A2, SLC17A9, AMPD2, IFRD2, MIR4744, ARPC2, MIR1973,
RRP1, LOC100289561, ERICH5, MIR4642, GNE, LCA5L, CCDC59, ARL16, KNOP1, H2AC4, NEK11, MIR222, RBM25, FBXO25, PSMD3, ADGRA3, PHLDB1, GNA15, LAMC1, C8orf76, NSL1, ACOT8, SLC19A2, SGK3, RAB24

Link: http://www.ncbi.nlm.nih.gov/gene/6774
